mmu-miR-17-5p (part 3 of 3)
Mus musculus, DIANA-TarBase v9

Targets supported by HITS-CLIP, qCLASH, continued:
Mgat4a, Mier2, Mlh1, Mms22l, Mnt, Morc2a, Mrpl1, Mrpl13, Mrpl16, Mrps30, Mtdh, Mtf1, Mtmr14, Mybl1, Mycbp2, Mylip, Mysm1, Ncbp3, Neo1, Nf1, Ngrn, Nhlrc3, Nsd1, Nucks1, Nufip2,
Obi1, Otud4, Pacc1, Pank3, Parn, Pcf11, Pde12, Pde3b, Pdzd8, Pelp1, Phaf1, Phc3, Picalm, Pigm, Pik3ap1, Pisd, Plk3, Pole, Pon2, Pou2af1, Ppp1r15b, Ppp1r21, Ppp1r37, Prep, Prmt2ip,
Prorsd1, Prpf4b, Rab11b, Rab11fip1, Rab11fip3, Rab3gap1, Rad51c, Rasa1, Rasa2, Rassf3, Rassf5, Rbbp6, Rcor1, Rest, Rev3l, Rictor, Rock2, Rpe, Rras2, Rrn3, Sass6, Scfd2, Sec16a, Sec24a, Sel1l,
Senp6, Septin11, Sesn3, Setd1b, Setd2, Sft2d2, Sfxn5, Sharpin, Skap2, Skil, Slc16a6, Slc25a10, Slc25a28, Slc25a44, Slc30a7, Slc35a2, Slc35b4, Smg1, Smg7, Snapc2, Snx27, Sox11, Spg11, Stap1, Strbp,
Strip1, Strn4, Tada2b, Tapbpl, Tasor, Tbc1d12, Tepsin, Tet3, Tle4, Tmem245, Tmem33, Tmem38b, Tnfrsf22, Tnrc6a, Togaram1, Trib2, Trim33, Trmt11, Tsc22d2, Ttc8, Ttc9c, Tulp3, Tut7, Ube2j1, Ube2o,
Ube2q2, Ubr3, Uhmk1, Ulk1, Unc5b, Unk, Urb1, Urb2, Usp25, Usp31, Utp4, Uxs1, Vezt, Virma, Vps13a, Vps37a, Wasl, Wdr26, Wdr44, Xpr1, Zbtb18, Zbtb37, Zc2hc1a, Zfp367, Zfp646,
Zfyve26, Zmat3, Znfx1, Zxdb

Targets supported by HITS-CLIP, qCLASH, sRNA-Seq (112):
- Ubr5 (ubiquitin protein ligase E3 component n-recognin 5)
- Atl3 (atlastin GTPase 3)
- Snx5 (sorting nexin 5)
- Ncln (nicalin)
- Anp32e (acidic nuclear phosphoprotein 32 family member E)
- Srsf6 (serine and arginine-rich splicing factor 6)
- Sqstm1 (sequestosome 1)
- Hnrnpa0 (heterogeneous nuclear ribonucleoprotein A0)
- Ddx17 (DEAD box helicase 17)
- Gars1 (glycyl-tRNA synthetase 1)
- Reep3 (receptor accessory protein 3)
- Nr3c1 (nuclear receptor subfamily 3, group C, member 1)
- Wdr6 (WD repeat domain 6)
- Mknk2 (MAP kinase-interacting serine/threonine kinase 2)
- Ap1m1 (adaptor-related protein complex AP-1, mu subunit 1)
- Arpc2 (actin related protein 2/3 complex, subunit 2)
- Gdi2 (GDP dissociation inhibitor 2)
- Mast2 (microtubule associated serine/threonine kinase 2)
- Nup54 (nucleoporin 54)
- Kpnb1 (karyopherin subunit beta 1)
- Parp10 (poly (ADP-ribose) polymerase family, member 10)
- Ndufa5 (NADH:ubiquinone oxidoreductase subunit A5)
- Ehmt2 (euchromatic histone lysine N-methyltransferase 2)
- C1qbp (complement component 1, q subcomponent binding protein)
- Prpf8 (pre-mRNA processing factor 8)
- Hjurp (Holliday junction recognition protein)
- Fmr1 (fragile X messenger ribonucleoprotein 1)
- Psmd2 (proteasome (prosome, macropain) 26S subunit, non-ATPase, 2)
- Insig1 (insulin induced gene 1)
- Csnk1a1 (casein kinase 1, alpha 1)
- Trpc4ap (transient receptor potential cation channel, subfamily C, member 4 associated protein)
- Notch2 (notch 2)
- Paip1 (polyadenylate binding protein-interacting protein 1)
- Slc3a2 (solute carrier family 3 (activators of dibasic and neutral amino acid transport), member 2)
- Wdr82 (WD repeat domain containing 82)
- Psmd3 (proteasome (prosome, macropain) 26S subunit, non-ATPase, 3)
- Ncstn (nicastrin)
- Crtc2 (CREB regulated transcription coactivator 2)
- Ddx5 (DEAD box helicase 5)
- Fam120a (family with sequence similarity 120, member A)
- Dstn (destrin)
- Nup107 (nucleoporin 107)
- Calm3 (calmodulin 3)
- Cand1 (cullin associated and neddylation disassociated 1)
- Rigi (RNA sensor RIG-I)
- Cpsf7 (cleavage and polyadenylation specific factor 7)
- Eif4ebp2 (eukaryotic translation initiation factor 4E binding protein 2)
- Cc2d1a (coiled-coil and C2 domain containing 1A)
- Tmem167b (transmembrane protein 167B)
- Txnip (thioredoxin interacting protein)
- Ankrd50 (ankyrin repeat domain 50)
- Piezo1 (piezo-type mechanosensitive ion channel component 1)
- Mcl1 (myeloid cell leukemia sequence 1)
- Rnf10 (ring finger protein 10)
- Ntan1 (N-terminal Asn amidase)
- Aco2 (aconitase 2, mitochondrial)
- Yipf3 (Yip1 domain family, member 3)
- Ube2l3 (ubiquitin-conjugating enzyme E2L 3)
- Pgd (phosphogluconate dehydrogenase)
- Frmd4a (FERM domain containing 4A)
- Snw1 (SNW domain containing 1)
- Fbxw8 (F-box and WD-40 domain protein 8)
- Dazap2 (DAZ associated protein 2)
- Tpp1 (tripeptidyl peptidase I)
- Cmtm3 (CKLF-like MARVEL transmembrane domain containing 3)
- Serp1 (stress-associated endoplasmic reticulum protein 1)
- Dtnbp1 (dystrobrevin binding protein 1)
- Entr1 (endosome associated trafficking regulator 1)
- Cbfb (core binding factor beta)
- Wnk1 (WNK lysine deficient protein kinase 1)
- Tnpo3 (transportin 3)
- Vps26a (VPS26 retromer complex component A)
- Cyb5r3 (cytochrome b5 reductase 3)
- Actl6a (actin-like 6A)
- Tbc1d20 (TBC1 domain family, member 20)
- Sgpl1 (sphingosine phosphate lyase 1)
- Eif3f (eukaryotic translation initiation factor 3, subunit F)
- Eef1b2 (eukaryotic translation elongation factor 1 beta 2)
- Stt3b (STT3, subunit of the oligosaccharyltransferase complex, homolog B (S. cerevisiae))
- Trpm7 (transient receptor potential cation channel, subfamily M, member 7)
- Ppp1r8 (protein phosphatase 1, regulatory subunit 8)
- Eef1g (eukaryotic translation elongation factor 1 gamma)
- Prdx3 (peroxiredoxin 3)
- Ptbp1 (polypyrimidine tract binding protein 1)
- Rpl4 (ribosomal protein L4)
- Laptm4a (lysosomal-associated protein transmembrane 4A)
- Eif3c (eukaryotic translation initiation factor 3, subunit C)
- Ppp1r11 (protein phosphatase 1, regulatory inhibitor subunit 11)
- Npm1 (nucleophosmin 1)
- Suz12 (SUZ12 polycomb repressive complex 2 subunit)
- Gnas (GNAS complex locus)
- St3gal5 (ST3 beta-galactoside alpha-2,3-sialyltransferase 5)
- Rack1 (receptor for activated C kinase 1)
- Tbc1d15 (TBC1 domain family, member 15)
- Fubp1 (far upstream element (FUSE) binding protein 1)
- Smarcc1 (SWI/SNF related BAF chromatin remodeling complex subunit C1)
- Dctn4 (dynactin 4)
- Scp2 (sterol carrier protein 2, liver)
- Gns (glucosamine (N-acetyl)-6-sulfatase)
- Hbp1 (high mobility group box transcription factor 1)
- Mob1a (MOB kinase activator 1A)
- Rbbp7 (retinoblastoma binding protein 7, chromatin remodeling factor)
- Cct5 (chaperonin containing TCP1 subunit 5)
- E2f4 (E2F transcription factor 4)
- Tnks2 (tankyrase, TRF1-interacting ankyrin-related ADP-ribose polymerase 2)
- Eprs1 (glutamyl-prolyl-tRNA synthetase 1)
- Git1 (GIT ArfGAP 1)
- Aifm1 (apoptosis-inducing factor, mitochondrion-associated 1)
- AI837181 (expressed sequence AI837181)
- Mtpn (myotrophin)
- Kdm2a (lysine (K)-specific demethylase 2A)
- Tubb4b (tubulin, beta 4B class IVB)

Targets supported by HITS-CLIP, sRNA-Seq (1985):
Hsp90ab1, Bmpr1a, Rsrp1, Usp19, Tcp1, 4833439L19Rik, H2-K1, Aplp2, Ddr1, Stx4a, Ap3b1, Sigmar1, Srsf7, Xbp1, Zfp106, Tmed2, Rabac1, Poglut1, Asap1, Etf1, Ptgfrn, Lmf2, Metap2, Fads3, Gorasp2,
Ubl7, Ociad1, Rab7, Dennd5a, Msh2, Fasn, Nfatc3, Ppm1g, Sf3b1, Ik, Abracl, Tmpo, Timeless, Parva, Pja2, Ifrd1, Ssr3, Rpn2, Lgals8, Ip6k1, Tubb6, Nampt, Arnt, Rars1, Gbp3,
Pole3, Ankrd11, Zfand3, Mak16, Psme1, Grk6, Anp32b, Pi4kb, Cdc25b, Ckap2, Ola1, Ak2, Tpst1, Col4a5, Ganab, Ehd2, Ccndbp1, Cdc20, Mgat1, Alg10, Ccnl2, Sympk, Mgp, Smdt1, Ttc3,
Esd, Tmbim6, Lman2, Gpat4, Max, Ppa1, Mrpl20, Ciao2a, Ifi27, Wasf2, Sp1, Ivns1abp, Cavin1, Rxra, Ndufb8, Anp32a, Col1a1, Pcdhgc3, Gpc4, Tor1a, Sart3, Rbx1, Tmem109, Slc6a6, Ergic1,
Fhl3, Erp44, Igfbp4, Tcf12, Prpf38b, Myo9b, H1f0, Ugcg, E2f1, Kctd10, Dhx38, Hp1bp3, Prrx1, Cops2, Ckap2l, Fosl2, Nup153, Cirbp, Cdc34, Fto, Lrpprc, Actg1, Copb1, Ptk2, Cript,
Ift20, Jpt1, Ly6a, Cd164, Nnt, Igtp, Sec23a, Kif11, Luc7l2, Abhd4, Spag9, Micu1, Sdcbp, Jak1, Rpl9, Sf1, Zc3h14, Itgb1, Dnajc13, Myg1, Scap, Grsf1, Sbf1, Rras, Adipor2,
Ogfr, Serinc3, Bag1, Ptges3, Incenp, Sf3b2, Wdr48, Anapc1, Syap1, Fstl1, Drap1, Ranbp2, Basp1, Sparc, Col18a1, Cdc37, Fzd1, Zfp706, Galk1, Nusap1, Ppp4r1, Slc4a2, Pnrc1, Lrfn4, Fbln2,
Trim35, Desi1, Tomm22, Rab12, Wdr1, Jund, Lims1, Ppp4c, Hmgn1, Sf3b6, Rab1b, Aaas, Nf2, Emp2, Ndufa1, Gdi1, Rpl37a, Api5, Nes, Ndufs3, Olfml3, Pea15a, Samhd1, Cdk2, Eif3a,
Serpinh1, Htra1, Cdkn2c, Dhx40, Ei24, Smarcc2, Tbx15, Msl3, Eif4b, Fkbp4, Glud1, Ypel3, Adar, Tmed3, Pdia5, Tln1, Adam9, Thbs1, Por, Tcf25, Nbr1, Chmp5, Frg1, Hexa, Naxe,
Gsn, Cdc50a, Akt1, Sorbs3, Ctcf, Cdkn1a, Kirrel1, Mrpl2, Ppp3r1, Pacsin2, Ap3d1, Rpa1, Hs1bp3, Ilf3, Msh6, Eml4, Hnrnpd, Zc3hav1, Nelfcd, Rab34, Lhfpl6, Crkl, Cnot1, Mien1, Scd2,
Tspan4, Gnb2, Sec63, Cited2, Mtrex, Lrp6, Eif4enif1, Arl6ip1, Srpra, Selenoh, Ogn, Mapre1, Tspyl1, Ttyh3, Pmp22, Pdlim7, Il1rn, Dhx16, Tgfb3, Gtf2e2, Fndc3b, Zfp521, Postn, Cast, Eef1akmt1,
Cd63, Faf2, Zdhhc16, Abcf1, Usp22, Tcirg1, Cherp, Matr3, Sf3a2, Aip, Cdca4, Chtf8, Ogdh, Maged1, Ube2q1, Fxr1, Cdkn1b, Rhob, Cope, Ncam1, Myh9, Supt4a, Cers2, Herpud1, Ldb1,
Chd4, Ppil2, G3bp1, Gbf1, Selenot, Vdac1, Dnm2, Socs5, Cggbp1, Cox7a2, Hmga2, Eps8, Casp2, Hk1, Nptn, Smarca5, Ugdh, 9530068E07Rik, Zc3h18, Slc37a3, Naa50, Parp1, Pitrm1, Vps41, Sun1,
Pfkl, Rfc1, Prrx2, Cacfd1, Polr1d, Timp1, Ppt1, Cwc15, Anxa1, Mcm5, S100a13, Rpl30, Rpl35a, Stat2, Reep5, Slc25a1, Twsg1, Smg5, Cbx6, Tra2a, Lmna, Vps35, Uba3, Ndufa2, Elovl1,
Prpf19, Ddit4, Elmo1, Slc25a17, Rtn3, Dock7, Npc2, Rap1b, Prmt5, Map7d1, Klhdc3, Chchd3, Tyms, Sf3b4, Kdelr2, Crim1, Golph3, Srrm1, Ghitm, Itga5, Eif2s1, Ubap2l, Tor1aip2, Spcs1, Ccm2,
Sumo3, Rnf14, Lix1l, Hspg2, Nagk, Slc38a10, Trim59, Psma5, Slc25a39, Srsf10, Srsf2, Fkbp1a, Gpi1, Adcy6, Copg1, Prim1, Cd276, Map3k3, Bak1, Ccl2, Dpysl3, Eif4h, Vapa, Otub1, Fth1,
Atxn2l, Wwp2, Eloa, Raf1, Zc3h7b, Rabl6, Lrrc17, Cndp2, Ssrp1, Hmgcl, Ywhae, Hnrnpl, Canx, Riok3, Cyb5r1, Snd1, Kif2c, Grn, Arfgap3, Sdhc, Spart, Irgm1, Fam13b, Clu, Gnpda1,
Zeb1, Tns2, Rpa3, Ptpn23, Sulf2, Ctnnb1, Cd44, Brd1, Uso1, Bgn, Map2k2, Ghr, Dnajc8, Prkag1, Nsd2, Prmt1, Tcf7l1, Psen1, Tex261, Gna11, Xaf1, Fyn, Cnbp, Smarca4, Sec24d,
Bcap31, Sdf2, Ncaph, Cdk1, Ndufb9, Stk24, Ank, Ankfy1, Nab2, Nrdc, Txnrd1, Srf, Atp5f1c, Hmgn3, Nlgn2, Csnk2b, Cap1, Pdgfrl, Ndufb3, Snrnp200, Stk38, G6pdx, Clip3, Ptk7, Txlna,
Acat2, Pih1d1, Huwe1, Acads, Lrrfip1, Nrep, Gfpt1, Dync1li2, Tpm3, Adprh, Mbnl2, Lamp1, Trim28, Slc29a1, Ppp1cb, Pxn, Chmp1a, Lgals3bp, Ptp4a2, Amotl2, Abcd3, Rpl22, Suv39h1, Fgfr1, Dync1h1,
Dctn1, Cox8a, Nrbp1, Stau1, Sf3a3, Eif5, Hsd17b12, Mapkapk2, Ldhb, Sec61a1, Litaf, Ptn, Tgfbi, Ephb4, Mapre2, Sbds, Timm8b, Cd47, Adamts1, Rpl7l1, Mtch1, Mid1ip1, H3f3a, Stxbp1, Krtcap2,
Klf3, Smc1a, Eif4a1, Pcna, Msmo1, Pola2, Psmd11, Ilf2, Aldh9a1, Rps3, Sfpq, Dynlrb1, Tsc2, Anapc5, Slc25a11, Cyc1, Gja1, Pitpna, Fam168b, Hnrnpc, Rps5, Rpn1, Ephx1, Ugp2, Lamtor1,
Dnaja2, Tm9sf1, Spin1, Rnf7, Cxcl12, Csnk1d, Col6a2, Tspo, Mcm3, Acta2, Nup85, Gsta4, Usp5, Araf, Orc6, Vasp, Got2, Pitpnb, Vamp3, Ddx19a, Ccnb2, mt-Cytb, Actn4, Arhgdia, Psip1,
Rnh1, Ints3, Eif2ak2, Bcl9l, Sptbn1, Dcakd, Hif1a, Vwa5a, Hsbp1, Kdm5c, Kpna2, Ltbp3, Atp6v1b2, Nfix, Polr2b, Fnta, Imp3, Wbp2, Aamp, Tnrc18, Map4k4, Slbp, Rab5b, Limd2, Dhx9,
Glg1, Ppp6r3, Qrich1, Cks1b, Ddx24, Shmt2, Acot9, Arcn1, Racgap1, Bnip2, Plpp2, Slc35e1, Mapkap1, Morf4l2, Josd1, Aacs, Xtbd1, Twf1, Mmadhc, Lamp2, Top1, Maoa, Ccs, Pltp, Rabgap1,
Ddx42, Zwint, Prdx6, Tmem98, Laptm4b, Snx4, Ppib, Xrn2, Nucb1, Cav1, Lamc1, Cnot2, Lsm14a, Fam111a, Golt1b, Zswim8, Scarf2, Eftud2, Tmem242, Uhrf2, Atp6v0b, Ddx21, Hnrnpa2b1, Uqcr10, Serpinf1,
Hdac7, Ppfibp1, Spp1, Cct2, Ifi35, Actr1b, Adam10, Rab10, Ube2e3, Tcf20, Tmem106c, Yipf5, Tcf4, Clptm1l, Kmt5a, Parp12, Cnot8, Msrb1, Col1a2, Pde6d, Ppp1r12a, Mydgf, Vat1, Tns3, Sh3bgrl,
Snapin, Sin3b, Lig1, Ipo5, Spg21, Rtn4, Ndufc1, Oxct1, Gpsm2, Col4a1, Me1, Msn, Rbms1, Atp5f1e, Anln, Hnrnpk, Phlda3, Cpne2, Ap2b1, Nid1, Cnn3, Rpl37, Tsc22d1, Eif4g1, Coro1b,
Brd3, Aimp2, Flnc, Rpl31, Psmc6, Drg2, Cx3cl1, Erbin, Ccdc50, Mrps6, Idh3g, Kif1c, Exosc10, Uba1, Atic, Gyg1, Gtf2f1, Col4a2, Yipf4, Sdha, Tnpo2, Slc25a3, Uqcr11, Golga2, Txndc17,
Tmem43, Lsm2, Edc4, Polr1h, Ddr2, Oat, Ebp, Isoc1, Cdh2, Ube2z, Nudt9, Txn2, Nid2, Surf4, Nedd9, Lgmn, Cdk2ap2, Mrfap1, Ubqln2, Tspan3, Lta4h, Ndufs6, Lrrc59, Vgll4, Ltbr,
Nap1l1, Sumf1, Tmem234, Rabggtb, Ppp5c, Fundc2, Hnrnpab, Vars1, Ddx6, Psmb2, Calm1, Cct4, Eif2a, Ldha, Anxa2, Tmem119, Dnajc10, Lima1, Cetn2, Rcn2, Acot7, Raly, Scaf8, Naa20, Sox4,
Chd3, Baz1b, Rragc, Cpt1a, Lbh, Pcyox1, Vcan, Colgalt1, Mcm2, Ddx1, Dbf4, Matn2, Gpt2, Polr2e, Tecr, Psmd12, Myof, Micu2, Ak3, Papola, Retreg3, Yme1l1, Clstn1, Syde1, Pfdn2,
Gtf2i, Plxna1, Osbpl9, Ppp2r5d, Nmt1, Smc4, Supt16, Rhoc, Tor3a, Gpc1, Ndel1, Psmc1, Pkd2, Maf1, Sdc2, Aldoa, Arhgap29, Cars1, Top2a, Dcaf8, Zyx, Nop2, Psma4, Rangap1, Zfp740,
Fxr2, Ndufs7, Traf7, Mat2b, Cnih1, Prkar1a, Flot2, Tnfaip1, Arhgap1, Aurkb, Tmem184b, Eif3d, Slc25a5, Rpl15, Pdk3, Xrcc6, Maz, Pdia3, Myl9, Ets2, Cdk11b, Sdhd, Csk, Polr2j, Itgav,
Abi1, Azin1, Ap1s1, Palld, Rab1a, Rtca, Sfxn3, Ube3b, Kdm1a, Ano6, Tm9sf4, Scrib, Eno3, Map4, Cenpb, Ctla2a, Cat, Stub1, Mt1, Calcoco1, Eif3l, Kdelr3, Cyp51, Ano10, Mxra7,
Rbfox2, Osbp, Nek9, Dhx58, Fn1, Ikbip, Hsp90b1, Son, Elovl5, Atp1b3, Grina, Pigt, Trp53, Rhod, Nup205, Urod, Cse1l, Pdcd6ip, Arf4, Hdlbp, Chmp2a, Capn2, Lpcat3, Mcm7, Nfe2l2,
Esyt2, Mrpl12, Prpf6, App, Timp3, Map2k1, Sec23b, Fip1l1, Smap1, Carm1, Plekho2, Usp47, Sf3a1, Ctbp1, Flna, Pnpt1, Get4, Ppp6r1, Cryab, Cdh11, Tdrd7, Eif3i, Clpp, Actr1a, mt-Nd2,
Hspe1, Nub1, Arf6, Bltp2, Sucla2, Vbp1, Ncapd2, Slc1a3, Psma7, Csnk1g2, Anxa5, Frmd6, Sec31a, Rin2, Plscr3, Hsd17b4, Uqcrh, Slc48a1, Tmem59, Brd4, Ipo9, Med15, Plin2, Myh10, Anxa6,
Slc50a1, Fus, Smad4, Adissp, Rnf213, Aars1, Spats2, Iars1, Inppl1, Prkci, Cfl1, Mmp24os1, Dda1, Cct8, Plpp1, Rab5c, Adi1, Zcchc24, Ybx3, Nisch, Anxa7, BC005537, Plod3, Snx3, Col5a3,
Grb2, Acat1, Cyb5b, Rab18, Pnn, Hgs, Sub1, Exosc8, Selenon, Idh2, Phb2, Scaf11, Cdt1, Msrb3, St13, Ahnak, Ctsa, Stk11, Pabpc1, Kars1, Ube2h, Tardbp, Psmb7, Ralgds, Snrpb,
Eif4ebp1, Atxn7l3b, Hdac5, Slit3, Tax1bp1, Slc61a1, Prrc2a, Bsg, Mbnl1, Zfp36l1, Ccdc102a, Caprin1, Gbp2, Zc3h15, Men1, Snx8, Hyou1, Nsdhl, Arpc4, Ddx3x, Vta1, Psmd1, Cyth3, Pip5k1c, Plrg1,
Marcks, Kif23, Psmd7, Smc6, Fam107b, Lars2, Plin3, Prc1, Pqbp1, Kank2, Filip1l, Atp5f1d, Ogt, Naa12, Angptl2, Zfp36l2, Ccna2, Shc1, Dhcr24, Ndufv2, Actb, Stk3, Ndufv1, Rbbp4, Phax,
Cdon, Armcx2, Srrm2, Rab9, Ift43, Cers5, Gid8, Ly6e, Gnai2, Blmh, Lap3, Sf3b3, Gnai3, Jup, Ass1, Sec24c, Hnrnpm, Ufd1, Hand2, Col6a1, Snx17, Impact, Hnrnpul1, Ap1b1, Pdia6,
Arf1, Hells, Myadm, Ywhag, Pcolce, Nsfl1c, Pip5k1a, Gsr, Specc1, Nudt3, Calm2, Acadvl, Sipa1l2, Peg10, Mrpl30, Tmem164, Psma1, Ywhab, Tmbim4, Idh1, Calr, Lmnb1, Nacc1, Col12a1, Dbn1,
Flii, Acly, Cdc123, Hmox1, Alkbh5, Kctd5, Saraf, Kpna6, Nasp, Ncor1, Bop1, Ctsd, Drg1, Ppp2ca, Gsk3a, Fkbp8, Ptgr3, Bod1, Psmc2, Txndc5, Cct7, P3h1, Lgals9, Crk, Hexb,
Ndufa10, Ssb, Mapk6, Thbs2, Ankrd13a, Sec62, Vim, Yap1, Slc38a4, Dars1, Tmem165, Phf5a, Nup62, Ywhaz, Kifc1, Eif3e, Pclaf, Casp3, Pdlim5, Cdk16, Maea, Pfkm, Pcmt1, M6pr, Rex1bd,
Ldlr, Paip2, Etfa, Uhrf1, Anapc4, Anapc2, Cul4b, Wdr33, Egr1, Dpy30, Stard4, Tceal9, Tacc3, Tkt, Sfr1, Chmp2b, 1110038F14Rik, Trir, Coro1c, Parp3, Dnajb12, Flnb, Cpsf1, Cul1, Cald1,
Hmgb2, Eif4a2, Pttg1ip, Copz1, Nsmf, Ier3, Phldb2, Psmd4, Rela, Nop56, Snai2, Lars1, Psmb10, S100a10, Myc, Leprot, Elp5, Serinc1, Rnf4, Usp4, Lasp1, Zfr, Ddb1, Tmsb10, Usp7,
Dnttip2, Bcl10, Lamtor4, F2r, Tprg1l, Cct6a, Add1, Slc2a1, Ndst1, Ergic3, Sp3, Ehd4, 2310022B05Rik, Atp6v1a, Mfsd1, Znhit1, mt-Nd4, Ifngr1, Ash2l, Oaf, Niban2, Cul4a, Uqcrc2, Actr3, Eif4a3,
Clic4, Idh3a, Mthfd2, Atad2, Pla2g4a, Hdac2, Iqgap1, Sdf4, Lztr1, Hnrnph2, Rbm22, Arl8b, Qsox1, Agpat4, Calu, Paics, Anxa4, Smc3, Rnf19b, Nipbl, Slc25a24, Slc44a1, Rab13, Hint1, Fkbp9,
Abce1, Pik3r2, Col3a1, Trafd1, G3bp2, Rbm25, Rdx, Qars1, Cd81, Hspa5, Eps15l1, Rab35, Axin1, Brd2, Elp2, Mrpl38, Tpm4, Cd82, Aprt, Lamb2, Tmed9, Phf10, Lrp1, Scarb1, Supt6,
Rps20, Ubqln4, Tpr, Dvl2, Itm2b, Prkacb, Ndufs1, Gpbp1, Ckap5, Cdc42, Gga1, Irf9, Cdc42se1, Irgm2, Yif1b, Pcx, Nol7, Gspt1, Rfc3, Prkd3, Atp6ap2, Pgk1, Gatad2a, Plec, Nono,
Ephb3, Idh3b, Dag1, Serf2, Nucleolin, F3, Nxt1, Galnt1, Map2k3, Dpf2, Nfkb1, Uck2, Agrn, Fam32a, Bag6, Tmem256, Ybx1, Ptma, Stip1, Myo1c, Klf6, Vmp1, Nfx1, Mad1l1, Tmem123,
Ipo7, Map3k7, Ripor1, Psmg2, Rnf114, Sec61b, Mex3c, Gak, Srsf9, Olfml2b, Ncbp1, Tbl1x, Lrrc42, Fbxo11, Rab11a, Asns, Usp1, Hspa9, Tpm1, Bub1b, Nolc1, Smyd2, Snx1, Sin3a, Dtx3,
Ggnbp2, Gnl3, Aldh2, Pygo2, Hadh, Mtbp, Rab14, Cst3, Cnot6, Fam114a2, Rere, Rab2a, Ccng1, Rpa2, Mbd2, Colec12, Ptpa, Zmynd8, Ctdsp2, Rsu1, Pafah1b1, Cdk5rap3, Strap, Fam3c, Tbrg1,
Poldip2, Scaf1, Eef2, Bnip3l, Snrpb2, Fermt2, Stom, Cops3, Gna12, Ss18, Capns1, Sppl3, Aqr, Prkaca, Nfkbia, Anxa3, Sh3pxd2a, Map1lc3a, Sh3glb1, Atp5f1a, Kat7, Psma3, Rbms2, Pcyt2, Arhgef40,
Tceal8, Tanc1, Fam216a, Psme3, Mrpl24, Sdc4, Smu1, Fbln5, Gxylt2, Isg20l2, Pdxdc1, Zranb2, Gnpat, Srsf4, Tab2, Pcbp1, B230219D22Rik, Babam1, Myl12a, Ube2c, Polr2a, Kdm4a, Xpo1, Lgals3, Mki67,
Snap47, Setd7, Ndufa9, B4galt1, Eef1a1, Hsp90aa1, Bax, Nipsnap2, Puf60, Pex5, Npepps, Rab6a, Ccni, Slc43a3, Coq9, Hadha, Txnl1, Aup1, Ccar1, Atp8b2, Ssr1, Ahcyl1, Srsf3, Mat2a, Col5a1,
R3hdm2, Ndufs4, Abl1, Ptpra, Ryk, Dync1i2, H3f3b, Mmp2, Fbxw11, Midn, Bcar1, Nrp1, Mapk14, Banf1, Nckap1, Fam91a1, Src, Gng12, Tipin, Hnrnpu, Arhgef2, Usp14, Csrp2, Ensa, Pdap1,
Acaa2, Srebf1, Tspan9, Retreg2, Abhd16a, Axl, Mest, Prnp, Arl2bp, Ssr2, Apex1, Fhl2, Snx2, Cotl1, Clic1, Rps24, Xpnpep1, Fam98b, Rnf181, Cdc16, Spcs3, Vdac2, Mdc1, Hat1, Thra,
Stt3a, Bmp1, Srp14, Igf2r, Gtf2ird1, Hsd17b10, Eif1, Dnajb1, Hnrnpdl, Magoh, Sec14l1, Cs, Copb2, Tmem132a, Klhl22, Pmf1, Drosha, Mlec, Lipa, Amotl1, Nans, Ilk, Snx9, Gstm5, Pdia4,
Sri, Setd5, Sbno2, Brd8, Mpv17, Llgl1, Srebf2, Epb41l3, Irak1, Ppp1r18, Wbp11, Pmpca, Lox, Rap1gds1, Prdx1, Fcgrt, Cct3, Vps11, Ctnna1, Mmp14, Gmnn, Irf1, B2m, Ctdsp1, Sars1,
Rab31, Pbxip1, Hspa4, Safb, Ube2b, Rer1, P3h4, Lrrc41, Phf23, Zfp207, Gemin7, Nsun2, Timp2, Ifi47, Cltc, Tm7sf3, Wsb2, Cpe, Capza2, Gabarapl1, Pdha1, Atp1a1, Tmem258, Ect2, Nras,
Sfswap, Slc7a5, Bclaf1, Ywhah, Pacs2, Man2a1, mt-Nd1, Lman1, P4hb, Vcl, Derl1, Napa, Pgrmc2, Map1lc3b, Eny2, Usp21, mt-Co1, Dazap1, Sirt2, Larp1, Dcaf7, Esyt1, Pex19, Cops5, Aff4,
Ddx23, Amfr, Cdca7, Ubxn4, Inf2, Rtraf, Rad21, Flot1, Cetn3, Phldb1, Rnd3, Chp1, Scd1, Ssna1, Hcfc1, Gadd45b, Ece1, Eif4g2, Prdx5, Got1, Ajuba, Mdm2, Tef, Cdc5l, Ttyh2,
Manf, Pcm1, Marcksl1, Actr2, Spop, Pimreg, Srp72, Hprt1, Fam114a1, Rad23b, Tcerg1, Cstb, Rnf5, Cul3, Ndufs2, Stag2, Pum2, Nxf1, Col6a3, Psmb4, Ski, Jdp2, Supt5, Rad9a, Chchd1,
Slc25a4, Nde1, Tm9sf3, Dhx15, Dnm1l, Adss2, Acox1, Lamb1, Plxnb2, Hmox2, Topors, Pum1, Mtch2, Rrm1, Srsf1, Il6st, Ecm1, Cc2d1b, Kdelr1, Chac1, Samd1, Vasn, Emp1, Ezh2, Cops4,
Nup88, Asah1, Ubtf, Ubqln1, Sat1, Amot, Specc1l, Id3, Cops8, Syngr2, Tpm3-rs7, Ccl7, Stx12, Atp5f1b, Ccdc80, Arhgap10, Gaa, Immt, Ctsb, Ppp2r5c, Hmgcr, Pias2, Junb, Rsl1d1, Ptpn11,
Naca, Tmed4, Kif5b, Dap, Ahsa1, Nedd4, Cnot9, Pam, Synpo, Pcbp2, Pls3, Tsnax, Ice1, Tm9sf2, Dnajc14, Tapbp, Tgif1, Gnl1, Tars1, Nelfb, Rai14, Pink1, Rrm2, Ech1, Yars1,
Mtmr3, Lrig1, Ptgs1, Net1, Ddx56, Cavin2, Ppp2cb, Rtp4, Wsb1, Prrc2b, Ndrg3, Fam53c, Dld, Copa, Prkcsh, Atf4, Psmd13, Ak1, Pfdn5, Pef1, Ifnar1, Ssbp3, Pxdn, Cxxc1, Sar1a,
Acadl, Gnb1, Srp68, Hmgb1, Sumo1, Hmgcs1, Ptprk, Kdm3b, Tfg, Cic, Epb41l2, Uqcrb, Ptpn12, Cpsf3, Srsf5, Emc4, Actn1, Cldnd1, Wwtr1, Eif3m, Fbn1, Rcc2, Fmnl3, Fscn1, Adgra2,
Rrp1, Slc39a6, Pcgf2, Atxn7l3, Med6, Siva1, Ifitm3, Tnfrsf1a, Eef1d, Dnajc7, Tk1, Prdx2, Acin1, Dctn2, Cbx5, Hdac3, Rapgef1, Pkm, P4ha1, Fkbp7, Phc2, Ankrd17, Tram1, Cog4, Skp1,
Fads2, Ddx39b, Lzts2, Pkn2, Manbal, Crtap, Pygb, Ctps1, Wbp1l, Tpx2, Numa1, Atf1, Csf1, Nudt4, Mrps7, Hnrnph1, Trap1, Alyref, Fen1, Mcm6, Ablim1, Seh1l, Sun2, Mdh2, Efr3a,
Mrpl14, Rps26, Mrpl49, Cops7a, Vps26c, Arl6ip5, Bccip, Ubap2, Plp2, Wipi2, Dlst, Wls, Cd34, Tor1aip1, Dnajb11, Gosr2, Ccz1, Slc44a2, Uba2, Nfkb2, Alad, Tmem97, Cdc23, Ptprs, Tagln2,
Rplp0, Ppp1ca, mt-Nd5, Rtcb, Tmod3, Spcs2, Rnase4, Adipor1, Nap1l4, Sptan1, Parp9, Dynll2, Taf6, Nploc4, Ccnd3, Vps33a, Cnot12, Slc38a2, Pola1, Rpl23, Degs1, Oaz2, Masp1, Ier2, Capzb,
Plk2, Mgrn1, Dut, Csde1, Mrpl34, Errfi1, Wdr43, Plcg1, Nfe2l1, Ap2a1, Rac1, Trappc3, Lmo4, Hnrnpul2, Wdr45b, Kctd20, Mprip, Mcm4, Eif3k, Ythdf1, Tmem147, Uqcrc1, Selenok, Wac, Glyr1,
Scyl1, Eif3b, Mtmr2, Arpp19, Usp8, Txndc12, Ykt6, Atxn10, Mov10, Srrt, Apbb1ip, Tfdp1, Rraga, Xpot, Ndufa6, Atp6v0d1, Emc3, Psap, Polr2m, Fads1, Carhsp1, Itm2c, Psma2, Nfic, Mapk1,
Srsf11, Tmx1, Mcfd2, Eif1a, Fubp3, Emc10, Eif1b, Bms1, Ndrg1, Wipi1, Fam162a, Selenof, Zfp664, Zfp91, Dnmt1, Arf3, Atp13a3, Isyna1, Topbp1, Thoc3, Szrd1, Smc2, Slc20a1, Atp6ap1, Rps15a,
Papss1, Emc2, Rps27l, Mapk3, Washc5, Gart, Clcn7, Golm1, Dynlt3, Eif2b5, Ddit3, Rhoq, Ube4b, Serpinb6a, Nrp2, Mbtps1, Snx12, Khsrp, Ltap1, Dnajc9, Lonp1, Nup188, Elk3, Smchd1, Dab2,
Cdk4, Trip12, Ngdn, Trim44, Chchd2, Atp2a2, Upf1, Bzw1, Zmynd11, Mtfr1

Targets supported by qCLASH (73):
Acad9, Stx5a, Hmga1b, Ubb, Gapdh, Camk2n2, Morf4l1, Dnajc27, Map3k9, Rpl3, Pomt2, Camkmt, Ruvbl1, Snap29, Nudt21, Slc43a1, Rbm19, Sp4, Il9r, Zfp930, Tle5, Cyp2u1, Rplp1, Vmn1r191, Mzb1,
Klhl17, Chd1l, Tfb2m, Arf5, Styx-ps, Ewsr1, Foxred2, Zic5, Helq, Gm11100, Ddx55, Plpbp, Rnf167, Adgrf3, Ppia, Pgam1, Pard6a, Il18bp, Rasip1, Osbpl5, Poli, Dcps, Slc24a3, H2-D1, Neto2,
Ybey, Ctdnep1, Elp3, Rpl7a, Sorcs2, Tnfrsf23, Mif, Necap2, Slc39a1, Brat1, Shisa5, Ranbp6, Ywhaq, Cebpb, Fbxo31, Ddx19b, Arl2, Itpa, Tbc1d17, Pcid2, Med31, Ppp2r1a, Nars1

Targets supported by qPCR (1):
Bmp4
